# Postauricular skin tag

Organism: Homo sapiens
Source: Human Phenotype Ontology gene annotations

A rudimentary tag of ear tissue often containing a core of cartilage and located just in back of the auricle (outer part of the ear).

Genes with this phenotype in their diseases (3):
- PLCB4 (phospholipase C beta 4): auriculocondylar syndrome 2B (OMIM:620458, 2/2)
- GNAI3 (G protein subunit alpha i3): auriculocondylar syndrome 1 (OMIM:602483)
- HDAC9 (histone deacetylase 9): auriculocondylar syndrome 4 (OMIM:620457, 2/10)

Identifier: HP:0004451
Synonyms: Postauricular acrochordon; Postauricular fibroepithelial polyp; Skin tag behind the ear
Parent terms: is a Abnormal periauricular region morphology
